Organism: Mus musculus
Source: Enrichr library MGI Mammalian Phenotype Level 4 2024
Set type: genes associated with a phenotype
Resource: http://www.informatics.jax.org/

Genes (135):
- Abca1 (ATP-binding cassette, sub-family A member 1)
- Abhd2 (abhydrolase domain containing 2)
- Acvr2a (activin receptor IIA)
- Adamtsl3 (ADAMTS-like 3)
- Adm2 (adrenomedullin 2)
- Adnp2 (ADNP homeobox 2)
- Adrm1 (adhesion regulating molecule 1 26S proteasome ubiquitin receptor)
- Afp (alpha fetoprotein)
- Ak7 (adenylate kinase 7)
- Akt2 (Akt serine/threonine kinase 2)
- Alas1 (aminolevulinic acid synthase 1)
- Antxr1 (anthrax toxin receptor 1)
- Arhgap10 (Rho GTPase activating protein 10)
- Arid5b (AT-rich interaction domain 5B)
- Atp10a (ATPase, class V, type 10A)
- Becn1 (beclin 1, autophagy related)
- Brca1 (breast cancer 1, early onset)
- Btbd17 (BTB domain containing 17)
- Btg1 (BTG anti-proliferation factor 1)
- C14ORF39
- C1qtnf1 (C1q and tumor necrosis factor related protein 1)
- Cand1 (cullin associated and neddylation disassociated 1)
- Cav3 (caveolin 3)
- Ccnb1ip1 (cyclin B1 interacting protein 1)
- Cdh5 (cadherin 5)
- Cdk2 (cyclin dependent kinase 2)
- Cep55 (centrosomal protein 55)
- Ch25h (cholesterol 25-hydroxylase)
- Clcnka (chloride channel, voltage-sensitive Ka)
- Cnot7 (CCR4-NOT transcription complex, subunit 7)
- Cobll1 (Cobl-like 1)
- Coro1c (coronin, actin binding protein 1C)
- Crabp1 (cellular retinoic acid binding protein I)
- Csf1 (colony stimulating factor 1 (macrophage))
- Cyp19a1 (cytochrome P450, family 19, subfamily a, polypeptide 1)
- Dazap1 (DAZ associated protein 1)
- Dele1 (DAP3 binding cell death enhancer 1)
- Dnd1 (DND microRNA-mediated repression inhibitor 1)
- Egr1 (early growth response 1)
- Elavl2 (ELAV like RNA binding protein 2)
- Esr1 (estrogen receptor 1 (alpha))
- Esrp1 (epithelial splicing regulatory protein 1)
- Ewsr1 (Ewing sarcoma breakpoint region 1)
- Exo1 (exonuclease 1)
- Fanca (Fanconi anemia, complementation group A)
- Fancc (Fanconi anemia, complementation group C)
- Fancg (Fanconi anemia, complementation group G)
- Fancm (Fanconi anemia, complementation group M)
- Fat3 (FAT atypical cadherin 3)
- Fmo3 (flavin containing monooxygenase 3)
- Fmr1 (fragile X messenger ribonucleoprotein 1)
- Foxc1 (forkhead box C1)
- Foxl2 (forkhead box L2)
- Fsd2 (fibronectin type III and SPRY domain containing 2)
- Fshr (follicle stimulating hormone receptor)
- Fzd1 (frizzled class receptor 1)
- Gabrg2 (gamma-aminobutyric acid type A receptor, subunit gamma 2)
- Gadd45g (growth arrest and DNA-damage-inducible 45 gamma)
- Gas2 (growth arrest specific 2)
- Gata2 (GATA binding protein 2)
- Gdf9 (growth differentiation factor 9)
- Gja1 (gap junction protein, alpha 1)
- Gls2 (glutaminase 2 (liver, mitochondrial))
- Gna15 (guanine nucleotide binding protein, alpha 15)
- Gnptab (N-acetylglucosamine-1-phosphate transferase, alpha and beta subunits)
- Gnrhr (gonadotropin releasing hormone receptor)
- Gsg1l (GSG1-like)
- Hsd17b1 (hydroxysteroid (17-beta) dehydrogenase 1)
- Il17ra (interleukin 17 receptor A)
- Il17rc (interleukin 17 receptor C)
- Il33 (interleukin 33)
- Kcnh8 (potassium voltage-gated channel, subfamily H (eag-related), member 8)
- Kif18a (kinesin family member 18A)
- Kiss1r (KISS1 receptor)
- Kit (Kit proto-oncogene receptor tyrosine kinase)
- Lamtor1 (late endosomal/lysosomal adaptor, MAPK and MTOR activator 1)
- Lhcgr (luteinizing hormone/choriogonadotropin receptor)
- Mad2l2 (MAD2 mitotic arrest deficient-like 2)
- Maf (MAF bZIP transcription factor)
- Mcm8 (minichromosome maintenance 8 homologous recombination repair factor)
- Mex3b (mex3 RNA binding family member B)
- Mfng (MFNG O-fucosylpeptide 3-beta-N-acetylglucosaminyltransferase)
- Mical2 (microtubule associated monooxygenase, calponin and LIM domain containing 2)
- Mllt10 (myeloid/lymphoid or mixed-lineage leukemia; translocated to, 10)
- Mst1r (macrophage stimulating 1 receptor (c-met-related tyrosine kinase))
- Naa10 (N(alpha)-acetyltransferase 10, NatA catalytic subunit)
- Nfe2l2 (nuclear factor, erythroid derived 2, like 2)
- Nhlh2 (nescient helix loop helix 2)
- Nnmt (nicotinamide N-methyltransferase)
- Nol3 (nucleolar protein 3 (apoptosis repressor with CARD domain))
- Nos3 (nitric oxide synthase 3, endothelial cell)
- Npc1 (NPC intracellular cholesterol transporter 1)
- Nr2f2 (nuclear receptor subfamily 2, group F, member 2)
- Parva (parvin, alpha)
- Pcsk6 (proprotein convertase subtilisin/kexin type 6)
- Pcyt1b (phosphate cytidylyltransferase 1, choline, beta isoform)
- Pde11a (phosphodiesterase 11A)
- Pdss1 (prenyl (solanesyl) diphosphate synthase, subunit 1)
- Pebp1 (phosphatidylethanolamine binding protein 1)
- Pja1 (praja ring finger ubiquitin ligase 1)
- Plcb1 (phospholipase C, beta 1)
- Poc5 (POC5 centriolar protein)
- Ppp4r3b (protein phosphatase 4 regulatory subunit 3B)
- Psen1 (presenilin 1)
- Rbm22 (RNA binding motif protein 22)
- Rec114 (REC114 meiotic recombination protein)
- Rec8 (REC8 meiotic recombination protein)
- Rnase6 (ribonuclease, RNase A family, 6)
- Rnaseh2a (ribonuclease H2, large subunit)
- Sec61b (SEC61 translocon subunit beta)
- Sgpl1 (sphingosine phosphate lyase 1)
- Shank1 (SH3 and multiple ankyrin repeat domains 1)
- Six6 (sine oculis-related homeobox 6)
- Slc2a5 (solute carrier family 2 (facilitated glucose transporter), member 5)
- Slc30a4 (solute carrier family 30 (zinc transporter), member 4)
- Slitrk2 (SLIT and NTRK-like family, member 2)
- Sod1 (superoxide dismutase 1, soluble)
- Spo11 (SPO11 initiator of meiotic double stranded breaks)
- Spred1 (sprouty protein with EVH-1 domain 1, related sequence)
- Spz1 (spermatogenic leucine zipper 1)
- Star (steroidogenic acute regulatory protein)
- Sugp1 (SURP and G patch domain containing 1)
- Syce1 (synaptonemal complex central element protein 1)
- Syce3 (synaptonemal complex central element protein 3)
- Tcf21 (transcription factor 21)
- Terb1 (telomere repeat binding bouquet formation protein 1)
- Tmco1 (transmembrane and coiled-coil domains 1)
- Tmem74 (transmembrane protein 74)
- Tph2 (tryptophan hydroxylase 2)
- Trim37 (tripartite motif-containing 37)
- Trip13 (thyroid hormone receptor interactor 13)
- Unc5cl (unc-5 family C-terminal like)
- Wnt4 (WNT family member 4)
- Xpo5 (exportin 5)
- Ybx2 (Y box protein 2)

Gene set: Abnormal Ovary Morphology MP:0001126
